Set: alox5ap
Organism: Homo sapiens
Source: Harmonizome dataset GeneRIF Biological Term Annotations
Set type: biological term
Association: gene-biological term associations from literature-supported statements describing functions of genes
Measurement: association by literature curation
arachidonate 5-lipoxygenase-activating protein. This gene encodes a protein which, with 5-lipoxygenase, is required for leukotriene synthesis. Leukotrienes are arachidonic acid metabolites which have been implicated in various types of inflammatory responses, including asthma, arthritis and psoriasis. This protein localizes to the plasma membrane. Inhibitors of its function impede translocation of 5-lipoxygenase from the cytoplasm to the cell membrane and inhibit 5-lipoxygenase activation. Alternatively spliced transcript variants encoding different isoforms have been identified for this gene. [provided by RefSeq, Feb 2011] (NCBI Entrez Gene Database, 241)

Genes (11):
- ALOX5 (arachidonate 5-lipoxygenase)
- ALOX5AP (arachidonate 5-lipoxygenase activating protein)
- CYP3A5 (cytochrome P450 family 3 subfamily A member 5)
- FABP2 (fatty acid binding protein 2)
- IL1A (interleukin 1 alpha)
- IRAK1 (interleukin 1 receptor associated kinase 1)
- LTA4H (leukotriene A4 hydrolase)
- LTC4S (leukotriene C4 synthase)
- MTHFR (methylenetetrahydrofolate reductase)
- NOTCH3 (notch receptor 3)
- PDE4D (phosphodiesterase 4D)
